# MLS000530071

Organism: Homo sapiens
Source: Probes & Drugs

Targets (11):
- KMT2A (lysine methyltransferase 2A): biochemical pActivity 4.6
- MEN1 (menin 1): biochemical pActivity 4.6
- CRHBP (corticotropin releasing hormone binding protein): biochemical pActivity 5.65
- AMPC: biochemical pActivity 5.35
- HTT (huntingtin): biochemical pActivity 4.45
- RORC (RAR related orphan receptor C): biochemical pActivity 5.35
- SKA: biochemical pActivity 6.75
- HPGD (15-hydroxyprostaglandin dehydrogenase): biochemical pActivity 4.5
- CRHR2 (corticotropin releasing hormone receptor 2): biochemical pActivity 5.65
- FBXO3 (F-box protein 3): biochemical pActivity 4.7
- PKM (pyruvate kinase M1/2): biochemical pActivity 4.65
